TBPL1 (TATA-box binding protein like 1)
Homo sapiens, TFLink, small- and large-scale evidence

Targets (150):
- A1CF (APOBEC1 complementation factor)
- A4GALT (alpha 1,4-galactosyltransferase (P1PK blood group))
- ACOT8 (acyl-CoA thioesterase 8)
- ACSL3 (acyl-CoA synthetase long chain family member 3)
- ACTMAP (actin maturation protease)
- AGPAT3 (1-acylglycerol-3-phosphate O-acyltransferase 3)
- AKR1C4 (aldo-keto reductase family 1 member C4)
- ALS2 (alsin Rho guanine nucleotide exchange factor ALS2)
- AP2A2 (adaptor related protein complex 2 subunit alpha 2)
- ARHGEF2 (Rho/Rac guanine nucleotide exchange factor 2)
- ARX (aristaless related homeobox)
- ASB15 (ankyrin repeat and SOCS box containing 15)
- ASXL1 (ASXL transcriptional regulator 1)
- ATOSA (atos homolog A)
- ATP1B3 (ATPase Na+/K+ transporting subunit beta 3)
- ATP2B4 (ATPase plasma membrane Ca2+ transporting 4)
- BABAM2 (BRISC and BRCA1 A complex member 2)
- C9orf152 (chromosome 9 open reading frame 152)
- CCAR2 (cell cycle and apoptosis regulator 2)
- CCDC154 (coiled-coil domain containing 154)
- CCL8 (C-C motif chemokine ligand 8)
- CCN2 (cellular communication network factor 2)
- CDH9 (cadherin 9)
- CDHR1 (cadherin related family member 1)
- CMKLR1 (chemerin chemokine-like receptor 1)
- COX17 (cytochrome c oxidase copper chaperone COX17)
- CR2 (complement C3d receptor 2)
- CRYM (crystallin mu)
- CSF2RA (colony stimulating factor 2 receptor subunit alpha)
- CT62 (cancer/testis associated 62)
- CTNNA2 (catenin alpha 2)
- CYFIP1 (cytoplasmic FMR1 interacting protein 1)
- CYP4B1 (cytochrome P450 family 4 subfamily B member 1)
- DALRD3 (DALR anticodon binding domain containing 3)
- DHRS7 (dehydrogenase/reductase 7)
- DNAH11 (dynein axonemal heavy chain 11)
- DNAH17 (dynein axonemal heavy chain 17)
- DUS1L (dihydrouridine synthase 1 like)
- EEF1A1 (eukaryotic translation elongation factor 1 alpha 1)
- EEF1B2 (eukaryotic translation elongation factor 1 beta 2)
- ESRRA (estrogen related receptor alpha)
- FGD4 (FYVE, RhoGEF and PH domain containing 4)
- GBA1 (glucosylceramidase beta 1)
- GFER (growth factor, augmenter of liver regeneration)
- GGH (gamma-glutamyl hydrolase)
- GOLM2 (golgi membrane protein 2)
- GPC3 (glypican 3)
- HAND2 (heart and neural crest derivatives expressed 2)
- HBB (hemoglobin subunit beta)
- HK3 (hexokinase 3)
- HS2ST1 (heparan sulfate 2-O-sulfotransferase 1)
- HUS1 (HUS1 checkpoint clamp component)
- IGSF9B (immunoglobulin superfamily member 9B)
- ITFG1 (integrin alpha FG-GAP repeat containing 1)
- KHSRP (KH-type splicing regulatory protein)
- KIF25 (kinesin family member 25)
- KLC3 (kinesin light chain 3)
- KLHDC9 (kelch domain containing 9)
- KRT36 (keratin 36)
- KRTAP19-7 (keratin associated protein 19-7)
- MARCHF11 (membrane associated ring-CH-type finger 11)
- MCF2L2 (MCF.2 cell line derived transforming sequence-like 2)
- MDGA1 (MAM domain containing glycosylphosphatidylinositol anchor 1)
- MEGF11 (multiple EGF like domains 11)
- MEGF6 (multiple EGF like domains 6)
- MLLT10 (MLLT10 histone lysine methyltransferase DOT1L cofactor)
- MSANTD4 (Myb/SANT DNA binding domain containing 4 with coiled-coils)
- MTCH1 (mitochondrial carrier 1)
- MYO1C (myosin IC)
- NAP1L1 (nucleosome assembly protein 1 like 1)
- NDUFS1 (NADH:ubiquinone oxidoreductase core subunit S1)
- NELFE (negative elongation factor complex member E)
- NF1 (neurofibromin 1)
- NHSL3 (NHS like 3)
- NOXO1 (NADPH oxidase organizer 1)
- NPY1R (neuropeptide Y receptor Y1)
- NRIP3 (nuclear receptor interacting protein 3)
- NRP1 (neuropilin 1)
- NRXN3 (neurexin 3)
- OMP (olfactory marker protein)
- OTUD3 (OTU deubiquitinase 3)
- PABPC1 (poly(A) binding protein cytoplasmic 1)
- PADI2 (peptidyl arginine deiminase 2)
- PARP2 (poly(ADP-ribose) polymerase 2)
- PAX1 (paired box 1)
- PAXBP1 (PAX3 and PAX7 binding protein 1)
- PGK1 (phosphoglycerate kinase 1)
- PLCH2 (phospholipase C eta 2)
- PLOD1 (procollagen-lysine,2-oxoglutarate 5-dioxygenase 1)
- POGZ (pogo transposable element derived with ZNF domain)
- POLA2 (DNA polymerase alpha 2, accessory subunit)
- PPT2 (palmitoyl-protein thioesterase 2)
- PRPF4 (pre-mRNA splicing tri-snRNP complex factor PRPF4)
- PRRT1 (proline rich transmembrane protein 1)
- PRSS36 (serine protease 36)
- PXN (paxillin)
- RANBP1 (RAN binding protein 1)
- RBKS (ribokinase)
- RECQL5 (RecQ like helicase 5)
- RIMBP2 (RIMS binding protein 2)
- RP2 (RP2 activator of ARL3 GTPase)
- RPGRIP1 (RPGR interacting protein 1)
- S100A6 (S100 calcium binding protein A6)
- SACK1B (scaffolding CK1 anchoring protein B)
- SEMA6D (semaphorin 6D)
- SIGLEC15 (sialic acid binding Ig like lectin 15)
- SLC25A6 (solute carrier family 25 member 6)
- SLC28A2 (solute carrier family 28 member 2)
- SMARCD1 (SWI/SNF related BAF chromatin remodeling complex subunit D1)
- SMARCD2 (SWI/SNF related BAF chromatin remodeling complex subunit D2)
- SMCHD1 (structural maintenance of chromosomes flexible hinge domain containing 1)
- SNRNP27 (small nuclear ribonucleoprotein U4/U6.U5 subunit 27)
- SNRPA (small nuclear ribonucleoprotein polypeptide A)
- SNX8 (sorting nexin 8)
- SQOR (sulfide quinone oxidoreductase)
- ST8SIA3 (ST8 alpha-N-acetyl-neuraminide alpha-2,8-sialyltransferase 3)
- STAMBP (STAM binding protein)
- STX6 (syntaxin 6)
- SYTL1 (synaptotagmin like 1)
- TAF6L (TATA-box binding protein associated factor 6 like)
- TAS2R9 (taste 2 receptor member 9)
- TBC1D22A (TBC1 domain family member 22A)
- TDRD9 (tudor domain containing 9)
- TERF2 (telomeric repeat binding factor 2)
- TERT (telomerase reverse transcriptase)
- THSD4 (thrombospondin type 1 domain containing 4)
- TIMM50 (translocase of inner mitochondrial membrane 50)
- TJP3 (tight junction protein 3)
- TMEM44 (transmembrane protein 44)
- TOMM40 (translocase of outer mitochondrial membrane 40)
- TRBC2 (T cell receptor beta constant 2)
- TRBV25-1 (T cell receptor beta variable 25-1)
- TRIM25 (tripartite motif containing 25)
- TRIO (trio Rho guanine nucleotide exchange factor)
- TRMT2A (tRNA methyltransferase 2A)
- TRPM4 (transient receptor potential cation channel subfamily M member 4)
- TSPAN9 (tetraspanin 9)
- TXK (TXK tyrosine kinase)
- TXNL1 (thioredoxin like 1)
- USP24 (ubiquitin specific peptidase 24)
- UTRN (utrophin)
- VAT1 (vesicle amine transport 1)
- VRK3 (VRK serine/threonine kinase 3)
- WDR59 (WD repeat domain 59)
- WDR7 (WD repeat domain 7)
- YIF1B (Yip1 interacting factor homolog B, membrane trafficking protein)
- ZGLP1 (zinc finger GATA like protein 1)
- ZNF10 (zinc finger protein 10)
- ZSCAN5C (zinc finger and SCAN domain containing 5C)
- ZSWIM3 (zinc finger SWIM-type containing 3)
